Relations of Homo sapiens SPACA9 in curated interaction databases, through Pathway Commons

SPACA9 interacts with DDX24 (IntAct/HPRD) [PMID 16169070]; DDX39A (BioGRID) [PMID 32393512]; EFEMP2 (IntAct/BioGRID) [PMID 32296183]; EXOC5 (IntAct/BioGRID) [PMID 25416956]; H3-4 (IntAct/BioGRID) [PMID 30021884]; KRTAP1-1 (IntAct/BioGRID) [PMID 32296183]; KRTAP10-3 (BioGRID) [PMID 25416956]; KRTAP10-5 (IntAct/BioGRID) [PMID 25416956]; KRTAP10-7 (IntAct/BioGRID) [PMID 25416956]; KRTAP10-8 (IntAct/BioGRID) [PMID 25416956]; KRTAP10-9 (IntAct/BioGRID) [PMID 25416956]; MUCL1 (IntAct/BioGRID) [PMID 26186194, 28514442, 33961781]; NXN (BioGRID) [PMID 26186194]; ODR4 (BioGRID) [PMID 33961781]; RIOX2 (IntAct/BioGRID) [PMID 26186194, 28514442, 33961781]; SEPHS1 (IntAct/BioGRID/HPRD) [PMID 16169070]; TEX101 (IntAct/BioGRID) [PMID 30097533]; TSC22D1 (IntAct/BioGRID) [PMID 21900206]; TUBB2B (BioGRID) [PMID 33961781]; UFSP2 (BioGRID) [PMID 33961781].